GO term: meiosis I
Species: Bos taurus
Database: Gene Ontology annotations
Description: The first meiotic nuclear division in which homologous chromosomes are paired and segregated from each other, producing two haploid daughter nuclei.
Identifier: GO:0007127
Synonyms: meiosis I nuclear division
Parent terms: is a meiosis I cell cycle process; is a meiotic nuclear division
Child terms with annotated genes: reciprocal meiotic recombination (35); male meiosis I (13); female meiosis I (4); homologous chromosome segregation (34)
Aspect: biological process
Evidence codes: IEA electronic annotation

Genes annotated directly: involved in, IEA (6):
M1AP, ATM, ZCWPW1, MSH5, BIRC5, GSK3B

Further genes annotated to more specific terms (66):
A0A3Q1LIK2 ANKLE1 BAG6 BRCA2 BRDT BRIP1 BRME1 BTBD18 C10H14orf39 C3H1orf146 CENPS CENPX CNTD1 DDX4 DMC1 DNMT3L ERCC4 FANCD2 FANCM FIGNL1 FIRRM FOXJ2 G3MYU8 HFM1 HORMAD1
HORMAD2 HSF2BP IHO1 KASH5 MEI4 MEIOC MND1 NDC80 PSMC3IP PTTG1 RAD51 RAD51C RAD51D RMI1 RNF212 RNF212B RPL10 RPL10L SGO1 SGO2 SHOC1 SIRT7 SKP1 SLC25A31 SPATA22
SPO11 SYCE1 SYCE1L SYCE3 SYCP1 TDRD9 TERB1 TERB2 TEX11 TEX12 TEX15 TOP2A TRIP13 UCHL3 ZSCAN21 ZWINT
